Organism: Homo sapiens
Source: TransmiR v3, literature

Activated microRNAs (1):
- hsa-mir-210: feedback loop; PMID 18316553

Transcription factor: VHL (von Hippel-Lindau tumor suppressor)
